Disease: Epidermodysplasia Verruciformis 1
Species: Rattus norvegicus
Database: Rat Genome Database disease ontology annotations
Identifier: DOID:9004020
Synonyms: EV1
Parent terms: is a epidermodysplasia verruciformis
Evidence codes: ISO sequence orthology

Genes annotated directly (2):
- Tmc6 (transmembrane channel like 6): ISO from ClinVar PMID:12426567 | susceptibility, ISO from OMIM
- Tmc8 (transmembrane channel-like 8): ISO from ClinVar PMID:25741868
